[3-methyl-2-oxobutanoate dehydrogenase (acetyl-transferring)] kinase activity
Canis lupus familiaris, Gene Ontology annotations

Catalysis of the reaction: ATP + L-seryl-[3-methyl-2-oxobutanoate dehydrogenase] = ADP + H+ + O-phospho-L-seryl-[3-methyl-2-oxobutanoate dehydrogenase].

Identifier: GO:0047323
Synonyms: [3-methyl-2-oxobutanoate dehydrogenase (lipoamide)] kinase activity
Parent terms: is a protein serine/threonine kinase activity
Aspect: molecular function
Evidence codes: IEA electronic annotation

Genes annotated directly (1):
- BCKDK (branched chain keto acid dehydrogenase kinase): enables, IEA
